# TG(20:5(5Z,8Z,11Z,14Z,17Z)/20:3(5Z,8Z,11Z)/22:6(4Z,7Z,10Z,13Z,16Z,19Z))

Organism: Homo sapiens
Source: Harmonizome dataset HMDB Metabolites of Enzymes
Set type: metabolite
Association: protein-metabolite associations by manual literature curation
Measurement: association by literature curation

Genes (34):
PNPLA3, LIPG, SLC27A1, CPT2, MTTP, MOGAT3, CPT1A, DGAT1, APOA5, APOE, PNLIPRP2, CEL, CES1, PLB1, CPT1B, APOA1, LIPE, APOC3, PNPLA4, P4HB, MOGAT2, DGAT2, MGLL, MOGAT1, CD36,
LIPA, APOA4, PNLIPRP1, APOB, LPL, LIPF, LIPC, PNLIP, CETP

Link: http://www.hmdb.ca/metabolites/HMDB55735
